Organism: Homo sapiens
Source: Enrichr library Rummagene kinases
Set type: gene sets mined from supplementary tables of open-access papers
Resource: https://rummagene.com/

Genes (22):
CCR1, ARG1, CX3CR1, IL1RN, SELL, TLR4, CCR2, CXCL3, MMP9, FPR1, CXCL2, MYD88, TREM1, PTGS2, TLR8, CCR5, CXCL1, C3AR1, CXCR2, TLR6, IL1B, TLR2

Gene list: PMC7037175-dmso-13-463.nxml--DPN V DM DMPK
Study: PMC7037175
